# PHORBOL 12-MYRISTATE 13-ACETATE

Organism: Homo sapiens
Source: Harmonizome dataset DGIdb Drug Targets 2026
Set type: drug
Association: protein-drug associations by data aggregation and curation
Measurement: association by data aggregation

Genes (9):
RASGRP3, RASGRP1, KCNT2, KCNT1, KCNJ5, TRPV4, PRKCE, PRKCA, PRKCD

Link: https://dgidb.org/results?searchType=drug&searchTerms=PHORBOL 12-MYRISTATE 13-ACETATE
